Relations of Homo sapiens ACSL5 in MSigDB transcription factor motif sets, through Pathway Commons

ACSL5 has its expression controlled by CEBPA; CEBPB; ELF1; ETS1; ETS2; ETV4; ETV7; GABPA; GABPB2; HNF1A; HNF4A; IRF1; LEF1; RUNX1; TP53; ZEB1.